Organism: Homo sapiens
Source: KEA3, The Kinase Library library
Content: substrates predicted from peptide-array kinase motifs

Predicted substrates (762):
STON2, CCT3, MAST4, PCNX1, PLD1, TTC14, METTL6, EPB41L1, YARS1, DENND4A, ZMYND8, LRRC40, RGPD4, RRP8, SAMHD1, UHRF2, VPS26A, GNB5, PLPBP, AKAP13, WDR81, TAOK2, SLC7A8, ATP5PB, IRF2BP2,
BCL11B, EDC4, H2BC14, SF3A1, RASA3, NUP153, NHERF1, EPS8, MCRS1, AFTPH, ITPRID2, CTTN, HNRNPK, INF2, NOP56, TLE7, DDX3Y, BRWD1, GRAP2, ULK3, H2BC15, ZBTB1, CELSR2, DENND1B, TERF2IP,
UPK3BL1, CEP164, FARP2, CAMSAP1, SNN, NUCLEOLIN, TNFRSF10A, NKD1, MYOF, SPECC1, SLC6A15, SNRNP200, MDM4, RNF11, RBM39, BACE1, RNF214, GTSE1, ESRP1, DOCK10, H2BC9, DUSP4, DDX3X, DOCK11, PCLAF,
DHX57, AHNAK, DLGAP5, ZC3H13, SRRM2, NES, SQSTM1, PEBP1, CCDC90B, NUP205, ARHGAP23, RBM28, NUP98, MPRIP, MATR3, STIM2, VPS35L, PEAR1, GIT2, PTPN22, SHANK3, ATP2B4, USP24, EXOSC3, STAG1,
TSC2, KMT2A, STAT3, CDC42EP4, PTPRU, GRB2, DOCK6, CEP170, KIAA1328, TMEM131, RAB29, CCDC14, PKIB, NEXN, MIA2, SBNO1, GRM5, MIER2, MTFR1L, AMOTL1, RASIP1, CD79A, ILF3, MORF4L2, PPP4R1,
TUT7, FAM8A1, MC4R, MYO18A, CYTIP, PLEKHA1, DDX5, SETDB1, ROCK1, MINDY3, TOP2B, FAM110B, STIM1, DOCK9, PTPRF, RERE, TMPO, SKAP2, VIM, CORO1C, GLE1, RBM15, SDC4, EIF3A, TRAPPC10,
USP32, PSME4, ATP1A1, KDM4B, TMEM35A, RANBP2, KRT18, ZDHHC5, ATP2B1, BNC2, ELFN1, GNAQ, MIGA1, KIF20A, CLIP2, GRIPAP1, CGNL1, KNL1, KNTC1, KRT8, KANSL3, TGM1, CBX4, AFF4, XRCC1,
NHEJ1, GAK, DLGAP1, RGPD3, CHD8, CENPU, HJURP, PTEN, SUN2, PATJ, PIK3R4, EIF2D, CEP95, DDT, ATAD2, PHRF1, RAPGEF2, RIOK2, PIK3R1, TSLIG3A, WDFY3, HUWE1, CHAT, ARHGEF12, CEP135,
FRS2, NSD1, ZFYVE26, SF3B2, NCOR1, TCOF1, ENDOG, CPS1, NCAPH, DUSP22, POLD3, TP53BP1, NKX2-2, LCK, CD69, HINT1, CTNND1, SCYL1, DNAJB12, SCAF11, DDX17, BICD1, SACK1B, STK17B, CAP1,
HSP90AB1, LRRFIP2, PBRM1, SCAF1, ATG16L2, FCHSD2, NADK, STRAP, FRMD6, AHR, AHCTF1, TNRC18, KIF21A, CHRM2, NBEA, TNIP1, ERCC6, TRAF1, FGD6, MSR1, PACS2, SCAF4, TACC1, PRRT4, FMNL1,
ZC3H4, PIEZO1, H2BC26, NEB, CHD3, LYST, NHSL1, ZBTB2, SH3PXD2A, CAMK1D, NCOA3, PWP1, APBB2, PRPF38A, PURB, DOCK7, EBNA1BP2, PCM1, KCNB2, PEA15, NIBAN1, MAP1B, MYH6, AKAP12, CEBPB,
MADD, ADGRA2, ATP7A, SAFB, NGFR, EIF1AX, SNRPC, SSH1, ADRA1D, SOS1, SLC3A2, OSBPL8, FLOT1, STX6, HNRNPR, CDH1, ALDH18A1, KNOP1, FLNC, PEX19, SLC12A7, NEK7, VGLL4, PRKDC, MAP7,
ARFGEF3, RFX7, CHD4, PALM2AKAP2, LAT2, GORASP2, H2BC6, H2BC4, TRIM29, ATN1, SDC1, FSCN1, NSRP1, ATG4A, LRRC47, ARMCX3, AEBP2, EXPH5, TCF3, NUFIP2, TESK1, ARFGAP1, HNRNPH2, ANK3, SART1,
EVI5L, CENPF, DPH2, SEMA4G, ASIC1, ZNRF2, CASP8AP2, ANXA2, FAM117B, STUB1, DENND4C, RB1CC1, CTNNA1, EHBP1L1, WAPL, ELFN2, CREM, FHDC1, ARHGDIA, SEC16A, ZNF831, FANCE, RABEP2, PACSIN3, RER1,
MAPK1IP1L, MAPK11, RRBP1, CASP3, TYR, NAA10, NEO1, TSPYL5, MPP1, PDLIM2, PPM1H, CCT8, ARHGAP35, MSL2, HACL2, CAV2, TPM1, DST, DIP2B, SNX2, PTGER4, PRDM16, LRFN4, TACC2, TRIM28,
MTSS1, LSM14A, PACSIN2, DSG2, MLPH, ATRIP, BLTP3A, TNFRSF18, CCDC61, RRP1, RABEPK, TKT, PRC1, ANKHD1, KCNE5, BBX, LGALS3, MICALL1, BAZ1B, DDTL, MYH11, HEXIM1, ATP1A2, CLASP2, ZDBF2,
YWHAZ, ZC3H18, TTC7B, SDC2, FAM91A1, TARBP2, MFAP3L, AQP8, NR1I2, EPB41L2, SON, CLSPN, EEF1G, TAOK1, TAF1, DUS2, SERBP1, CTNNB1, TRPM7, JADE2, IFNLR1, PLXNB1, BZW2, LSR, ATP2A2,
FUS, RREB1, SIK2, ATP1A3, PTK2, CASP8, ZNF644, RPA1, TRMT10A, PGK1, SMIM1, CKM, YAF2, CLIP1, HDAC7, LARP7, H2BC13, DDX21, TTK, CCND1, PRMT1, TLN1, TMEM9, ARHGEF10, SYNM,
CCNE1, ACTN1, IFIT1, HSPB6, CDC23, WRAP53, NASP, TVP23C, GMIP, HIRIP3, PNN, PPP1CA, PRICKLE1, ATP6V0A2, VPS13B, GRK4, MAPRE1, SIK3, USP39, NCF1, NECTIN2, BORCS6, PPP1CB, LIMCH1, IKBKB,
TOPORS, H2BC8, PRKN, PTPN13, SMPD3, HASPIN, CCAR2, RELA, MOB3A, IRF7, EIF1AY, SORBS1, SLC29A1, NEK6, PIGR, NRAP, MAP1A, SLC39A8, TTN, TGIF2, MAP2K3, BCAS3, PLEKHA7, NHSL3, PSAT1,
EIF4ENIF1, LIMD1, MTA2, CEP131, TAX1BP1, RSRC1, CHEK2, STARD10, KBTBD11, GPHN, KIF14, TMEM245, HSF1, STRN, SNCA, KRT19, LARP1B, ELAVL1, IMMT, SRGAP2, GJA1, KANSL1, TRPV1, RIPOR1, NAV1,
DAPP1, CAST, ARHGEF28, SAFB2, NR1I3, CCNY, APP, TARDBP, NET1, MLLT11, ERICH5, XRCC5, FGFRL1, ACTN2, STK10, DSP, USP8, KLC4, ABCA2, APPL2, FGD5, EVI5, CAAP1, CNOT12, ERCC5,
TNIK, SLC2A13, CTNNA2, DHX8, BABAM1, PLEKHO1, RASEF, SLITRK4, SYNRG, SLK, KANK3, DLC1, PDZD8, ZC3HC1, KRR1, PKP3, CHTF18, CIT, CROCC, TPM2, JADE1, RBM10, CTDSPL, BLTP1, EXOC1,
PRRC2A, RPS3, RXRA, BAD, EIF4B, EPB41, TBC1D15, ROCK2, RANBP1, RARS1, PLEKHA5, SPTAN1, USP34, MED14, TAF15, RAN, PIEZO2, USP15, SMARCA4, USP14, TJP2, FKBP15, PKP4, CHAF1B, RETREG3,
ZBTB24, VCL, SMTN, H2BC12, LTV1, PKN2, LMNA, ZC3H15, SEMA4F, HNRNPH1, ARFGEF2, CAMSAP2, GJB1, CHUK, AHNAK2, RABEP1, PDE4DIP, CTDP1, SYTL3, PLA2G4A, SPEN, BCKDHA, GPRIN1, FOXK1, BRAF,
STAG2, SPTBN1, MKI67, BIVM-ERCC5, TJP1, SPTB, INTS12, BNIP3, MAPK7, H2BC10, MAP2, PIK3C2A, NUP50, ATP4A, RAB11FIP1, CAMKK1, PPP1CC, BLTP3B, KCNIP3, NCOR2, KIRREL1, CEP97, ZNF106, RBCK1, ZFC3H1,
PHLDB2, PARD3B, ASAP3, ZMYM4, RNF19B, FER, SPAG9, KCNMB4, EIF2S2, CRAMP1, INCENP, MACF1, EGLN1, SNX29, MID1IP1, POP1, PI4KB, TMF1, RIF1, NLN, PPP2R2A, XRCC6, PDE8A, PELI1, PHLDB1,
SIPA1L3, RAI14, NR1H4, MYH7, ATG4B, LRRC41, ACACB, TGS1, KRI1, SEC62, RPL23, ATP7B, SRSF11, BPTF, BEND3, SLU7, RECQL5, ARHGDIB, KDM4C, STARD13, H2BC21, ENO1, TICRR, EHMT2, ARVCF,
NPEPPS, CDC25B, TVP23B, ARFGEF1, PLIN1, CLTC, NT5C2, DOCK8, LGALS1, EHBP1, MYLK, ZNF839, DOT1L, TCF4, VDAC3, H2BC18, RHO, H2BC7, COL1A1, NTSR1, SVIL, CEP120, RAB11FIP5, ITM2C, DEPDC5,
UTP20, TBC1D5, PRRT3, SUDS3, LIMA1, PIK3R5, C1QBP, SET, CHD7, OTUD4, PCDH7, PACSIN1, CRYBG1, TPM3, AMER1, PAK3, MYH2, TNS2, H2BC5, DYSF, STOX2, ARPC5, TUBB, TXNDC17, ANKIB1,
ANLN, FCHO2, ZNF652, H2BC12L, TSC1, ITCH, BACE2, DCAF5, ZNHIT3, EIF3B, SIRT1, TGFB1I1

Kinase: CK1G1
